Organism: Homo sapiens
Source: CellMarker 2.0
Tissue: Pancreas
Condition: normal

Marker genes (3):
- Glucagon: experiment (PMID 15133852)
- KRT19 (keratin 19): reported as CK19; experiment (PMID 15133852)
- Insulin: experiment (PMID 15133852)

Cell type: Pancreatic ductal stem cell, Pancreas
Cell Ontology: CL:0000034
Papers: In vitro cultivation of human fetal pancreatic ductal stem cells and their differentiation into insulin-producing cells. World journal of gastroenterology 2004 (PMID 15133852)
